PROTAC CDK9 Degrader-1
Homo sapiens, Probes & Drugs

Targets (4):
- CRBN (cereblon): cellular pActivity 5.97
- CDK9 (cyclin dependent kinase 9): biochemical pActivity 5.97
- CDK2 (cyclin dependent kinase 2): biochemical pActivity 6.87
- CDK5 (cyclin dependent kinase 5): biochemical pActivity 6.64
